Gene set: hemocyte migration (GO:0035099)
Species: Drosophila melanogaster
Database: FlyEnrichr library GO Biological Process GeneRIF Predicted zscore
Set type: genes predicted for the term from their co-expression with genes already linked to it

Genes (71):
- AGO2 (Argonaute 2)
- Akap200 (A kinase anchor protein 200)
- Akt (Akt kinase)
- aop (anterior open)
- Bruce (BIR repeat containing ubiquitin-conjugating enzyme)
- Cdc42 (Cell division cycle 42)
- cher (cheerio)
- chic (chickadee)
- cora (coracle)
- cpa (capping protein alpha)
- CrebA (Cyclic-AMP response element binding protein A)
- CycY (Cyclin Y)
- Dark (Death-associated APAF1-related killer)
- Dg (Dystroglycan)
- Dp1 (Dodeca-satellite-binding protein 1)
- Dscam1 (Down syndrome cell adhesion molecule 1)
- egr (eiger)
- foi (fear-of-intimacy)
- fra (frazzled)
- frtz (fritz)
- Hem (HEM-protein)
- Hipk (Homeodomain interacting protein kinase)
- InR (Insulin-like receptor)
- kibra (kibra)
- kst (karst)
- kto (kohtalo)
- kug (kugelei)
- kuz (kuzbanian)
- l(2)gd1 (lethal (2) giant discs 1)
- LanB1 (LanB1)
- LanB2 (Laminin B2)
- loco (locomotion defects)
- Madm (MLF1-adaptor molecule)
- Map205 (Microtubule-associated protein 205)
- MAPk-Ak2 (MAP kinase activated protein-kinase-2)
- Moe (Moesin)
- mop (myopic)
- Myo31DF (Myosin 31DF)
- mys (myospheroid)
- Pak3 (Pak3)
- Patronin (patronin)
- pigs (pickled eggs)
- pnt (pointed)
- ptc (patched)
- puc (puckered)
- Pvf2 (PDGF- and VEGF-related factor 2)
- Pvr (PDGF- and VEGF-receptor related)
- Rac2 (Rac2)
- Rip11 (Rab11 interacting protein)
- robo1 (roundabout 1)
- RtGEF (Rho-type guanine nucleotide exchange factor)
- sau (sauron)
- scny (scrawny)
- sd (scalloped)
- shn (schnurri)
- Socs36E (Suppressor of cytokine signaling at 36E)
- spi (spitz)
- Src42A (Src oncogene at 42A)
- Strica (Ser/Thr-rich caspase)
- Sur (Sulfonylurea receptor)
- Swip-1 (Swiprosin-1)
- Tis11 (Tis11 zinc finger protein)
- Tollo (tollo)
- Traf4 (TNF-receptor-associated factor 4)
- unc-5 (unc-5)
- ush (u-shaped)
- Vang (Van Gogh)
- wgn (wengen)
- Xrp1 (Xrp1)
- zfh1 (Zn finger homeodomain 1)
- zip (zipper)
